Organism: Homo sapiens
Source: Enrichr library BioPlex 2017
Set type: proteins that physically interact with the named protein or belong to its complex
Resource: http://bioplex.hms.harvard.edu/

Genes (31):
HYCC1, AKT1, SHPK, VIPR2, SALL2, AIFM1, NT5E, SLC37A3, SLC2A12, ERGIC3, SLC39A9, WNT16, RNF13, LAMP2, MPPED1, NR2F6, CD70, GLMP, C5AR2, SLC18A1, LYPD3, APLNR, RPGR, GC, SPPL2B,
PACC1, SLC15A1, TM2D3, FCGR3B, PTGIR, AKT2

Gene set: NR2F2
